TBC1D3B (Homo sapiens): relations recorded in curated interaction databases

TBC1D3B interacts with BAG3 (BioGRID) [PMID 32296183]; BAG4 (BioGRID) [PMID 32296183]; GEM (BioGRID) [PMID 32296183]; GRB2 (BioGRID) [PMID 32296183]; GTPBP3 (BioGRID) [PMID 32296183]; HSPB1 (IntAct/BioGRID) [PMID 25277244]; MDFI (BioGRID) [PMID 32296183]; PSMD2 (BioGRID) [PMID 32296183]; WDR83 (BioGRID) [PMID 33961781]; ZRANB1 (BioGRID) [PMID 32296183].